GO term: urate transport
Species: Homo sapiens
Database: Gene Ontology annotations
Description: The directed movement of urate into, out of or within a cell, or between cells, by means of some agent such as a transporter or pore.
Identifier: GO:0015747
Synonyms: urate transmembrane transport; uric acid transport
Parent terms: is a nitrogen compound transport
Aspect: biological process
Evidence codes: IBA biological aspect of ancestor; IDA direct assay; IEA electronic annotation; IMP mutant phenotype

Genes annotated directly (8):
- SLC17A3 (solute carrier family 17 member 3): involved in, IDA PMID:20810651; IBA
- SLC17A1 (solute carrier family 17 member 1): involved in, IMP PMID:25252215; IMP PMID:27906618; IBA
- SLC22A12 (solute carrier family 22 member 12): involved in, IDA PMID:12024214; IDA PMID:16775029; IMP PMID:22194875; IEA
- SLC52A1 (solute carrier family 52 member 1): involved in, IDA PMID:41759742
- ABCC4 (ATP binding cassette subfamily C member 4 (PEL blood group)): involved in, IMP PMID:15454390
- SLC29A2 (solute carrier family 29 member 2): involved in, IDA PMID:40367900
- SLC2A9 (solute carrier family 2 member 9): involved in, IDA (occurs in plasma membrane) PMID:18842065; IDA (occurs in plasma membrane) PMID:22647630; IDA PMID:28083649; IEA
- SLC22A13 (solute carrier family 22 member 13): involved in, IDA PMID:18411268; IDA PMID:35144162

Genes annotated directly: involved in, IEA (5):
ABCG2, SLC17A2, SLC17A4, SLC23A1, SLC29A3
